Organism: Mus musculus
Source: Gene Ontology annotations
Aspect: biological process
Evidence codes: IBA biological aspect of ancestor; IDA direct assay; IEA electronic annotation; IMP mutant phenotype; IPI physical interaction; ISO sequence orthology; ISS sequence or structural similarity; TAS traceable author statement

Genes annotated directly (59):
- Casp4 (caspase 4, apoptosis-related cysteine peptidase): involved in, TAS PMID:18309324
- Arhgap25 (Rho GTPase activating protein 25): involved in, ISS; IBA; IEA; ISO
- Ppp1r9b (protein phosphatase 1, regulatory subunit 9B): acts upstream of or within, IPI with Arhgef2 PMID:15996550; IPI with Ppp1r9a PMID:15996550 | involved in, IBA
- Srf (serum response factor): acts upstream of or within, IMP (occurs in blood vessel endothelial cell; occurs in cardiovascular system) PMID:18804439
- Pcdh15 (protocadherin 15): acts upstream of or within, IMP (occurs in cochlear inner hair cell; occurs in organ of Corti) PMID:11124469; IMP (occurs in cochlear outer hair cell; occurs in organ of Corti) PMID:11124469; IMP (occurs in vestibular hair cell; occurs in macula of utricle) PMID:11124469
- Nck1 (non-catalytic region of tyrosine kinase adaptor protein 1): acts upstream of or within, IMP PMID:12637565 | involved in, IEA
- Sh3bp1 (SH3-domain binding protein 1): involved in, ISS; ISO
- Arhgef2 (Rho/Rac guanine nucleotide exchange factor 2): acts upstream of or within, IPI with Ppp1r9b PMID:15996550; IPI with Ppp1r9a PMID:15996550 | involved in, ISS; IBA; IEA; ISO
- Arhgap12 (Rho GTPase activating protein 12): involved in, ISS; ISO
- Cryaa (crystallin, alpha A): acts upstream of or within, IMP PMID:16799046
- Bcar1 (breast cancer anti-estrogen resistance 1): involved in, ISS; ISO
- Arhgap6 (Rho GTPase activating protein 6): acts upstream of or within, IDA PMID:10699171 | involved in, IBA
- Gdpd2 (glycerophosphodiester phosphodiesterase domain containing 2): acts upstream of or within, IDA PMID:12933806
- Ermn (ermin, ERM-like protein): acts upstream of or within, IDA (occurs in astrocyte) PMID:16421295; IDA (occurs in oligodendrocyte) PMID:16421295 | involved in, IEA; IBA; ISO
- Dsg3 (desmoglein 3): involved in, ISS
- Marcks (myristoylated alanine rich protein kinase C substrate): involved in, IBA; ISO
- Shroom4 (shroom family member 4): acts upstream of or within, IDA PMID:17009331 | involved in, IBA
- Sirpa (signal-regulatory protein alpha): acts upstream of or within, IMP (occurs in fibroblast) PMID:11118207
- Ccl11 (C-C motif chemokine ligand 11): involved in, ISO; IEA
- Clrn1 (clarin 1): acts upstream of or within, ISO PMID:19423712
- Fat1 (FAT atypical cadherin 1): acts upstream of or within, IMP PMID:15148305
- Arhgap17 (Rho GTPase activating protein 17): acts upstream of or within, ISO
- Nlrp5 (NLR family, pyrin domain containing 5): involved in, IMP PMID:25208553
- Rufy3 (RUN and FYVE domain containing 3): involved in, IMP PMID:24720729
- Arpin (actin-related protein 2/3 complex inhibitor): acts upstream of or within, ISS PMID:39298260
- Diaph3 (diaphanous related formin 3): acts upstream of or within, IMP PMID:28255013
- Abl2 (ABL proto-oncogene 2, non-receptor tyrosine kinase): acts upstream of or within, IDA PMID:11752434
- Tle6 (transducin-like enhancer of split 6): involved in, IMP PMID:25208553; IMP PMID:31575650
- Enah (ENAH actin regulator): involved in, IDA PMID:8861907
- Bcl2 (B cell leukemia/lymphoma 2): acts upstream of or within, IMP (occurs in metanephros) PMID:9950951
- Rhod (ras homolog family member D): involved in, IBA; IEA
- Prkci (protein kinase C, iota): acts upstream of or within, IMP (occurs in fibroblast) PMID:15322187
- Cfl2 (cofilin 2, muscle): acts upstream of or within, IMP PMID:22343409
- Cd2ap (CD2-associated protein): involved in, ISS; IBA; IEA; ISO
- Kbtbd13 (kelch repeat and BTB (POZ) domain containing 13): acts upstream of or within, IMP PMID:31671076
- Myo1f (myosin IF): involved in, ISS; IBA; ISO
- Plec (plectin): involved in, IMP (part of regulation of vascular permeability; occurs in endothelial cell) PMID:26519478
- Ooep (oocyte expressed protein): involved in, IMP PMID:25208553
- Mtss1 (MTSS I-BAR domain containing 1): acts upstream of or within, IDA PMID:12482861
- Kash5 (KASH domain containing 5): involved in, IMP PMID:26842404; IBA
- Zbed3 (zinc finger, BED type containing 3): involved in, IMP PMID:28992324
- Rac1 (Rac family small GTPase 1): involved in, IBA; ISO; IEA
- Pakap (paralemmin A kinase anchor protein): acts upstream of or within, IDA PMID:9497389
- Coro7 (coronin 7): acts upstream of or within, IMP PMID:27143109 | involved in, IBA; IEA
- Capza3 (capping actin protein of muscle Z-line subunit alpha 3): involved in, IMP (occurs in spermatid) PMID:19341723
- Cav3 (caveolin 3): acts upstream of or within, IMP (occurs in early embryonic cell (metazoa); occurs in skeletal muscle tissue) PMID:14517320; IMP (occurs in myotube; occurs in skeletal muscle tissue) PMID:14517320
- Hdac6 (histone deacetylase 6): acts upstream of or within, IMP PMID:28255013
- Nlrp4f (NLR family, pyrin domain containing 4F): involved in, IMP PMID:31575650
- Ppp1r9a (protein phosphatase 1, regulatory subunit 9A): acts upstream of or within, IPI with Arhgef2 PMID:15996550
- Coro1a (coronin, actin binding protein 1A): acts upstream of or within, IMP (occurs in T cell) PMID:18199416 | involved in, IBA
- Avil (advillin): acts upstream of or within, ISS PMID:9664034 | involved in, ISS; IEA; ISO
- Cfl1 (cofilin 1, non-muscle): acts upstream of or within, IMP (occurs in migratory neural crest cell) PMID:15649475 | involved in, IMP PMID:25208553
- Trpv4 (transient receptor potential cation channel, subfamily V, member 4): involved in, IBA; ISO; IEA
- Cdc42 (cell division cycle 42): involved in, ISS; IBA; ISO; IEA
- Pdlim3 (PDZ and LIM domain 3): acts upstream of or within, IDA PMID:11329061
- Nck2 (non-catalytic region of tyrosine kinase adaptor protein 2): acts upstream of or within, IMP PMID:12637565 | involved in, IEA
- Setd3 (SET domain containing 3): involved in, IMP PMID:30626964; ISO; IEA
- Khdc3 (KH domain containing 3, subcortical maternal complex member): involved in, IMP PMID:31575650
- Dbn1 (drebrin 1): acts upstream of or within, IDA PMID:11991718

Genes annotated directly: involved in, IBA (67):
- Actc1 (actin, alpha, cardiac muscle 1)
- Arhgap36 (Rho GTPase activating protein 36)
- Cap1 (cyclase associated actin cytoskeleton regulatory protein 1)
- Cap2 (cyclase associated actin cytoskeleton regulatory protein 2)
- Cnn1 (calponin 1)
- Cnn2 (calponin 2)
- Cnn3 (calponin 3, acidic)
- Coro1b (coronin, actin binding protein 1B)
- Coro1c (coronin, actin binding protein 1C)
- Coro2a (coronin, actin binding protein 2A)
- Coro2b (coronin, actin binding protein, 2B)
- Coro6 (coronin 6)
- Elmo1 (engulfment and cell motility 1)
- Elmo2 (engulfment and cell motility 2)
- Elmo3 (engulfment and cell motility 3)
- Fhod1 (formin homology 2 domain containing 1)
- Fhod3 (formin homology 2 domain containing 3)
- Hip1 (huntingtin interacting protein 1)
- Hip1r (huntingtin interacting protein 1 related)
- Lmod1 (leiomodin 1 (smooth muscle))
- Lmod2 (leiomodin 2 (cardiac))
- Lmod3 (leiomodin 3 (fetal))
- Marcksl1 (MARCKS-like 1)
- Mnmip1 (manchette microtubule inner protein 1)
- Myo15a (myosin XVA)
- Myo19 (myosin XIX)
- Myo1a (myosin IA)
- Myo1c (myosin IC)
- Myo1d (myosin ID)
- Myo1e (myosin IE)
- Myo1g (myosin IG)
- Myo1h (myosin 1H)
- Myo5a (myosin VA)
- Myo5b (myosin VB)
- Myo5c (myosin VC)
- Myo6 (myosin VI)
- Myo7a (myosin VIIA)
- Myo7b (myosin VIIB)
- Rac3 (Rac family small GTPase 3)
- Rhob (ras homolog family member B)
- Rhobtb1 (Rho-related BTB domain containing 1)
- Rhobtb2 (Rho-related BTB domain containing 2)
- Rhoc (ras homolog family member C)
- Rhog (ras homolog family member G)
- Rhoh (ras homolog family member H)
- Rhoj (ras homolog family member J)
- Rhoq (ras homolog family member Q)
- Rhou (ras homolog family member U)
- Rhov (ras homolog family member V)
- Rnd2 (Rho family GTPase 2)
- Rnd3 (Rho family GTPase 3)
- Samd14 (sterile alpha motif domain containing 14)
- Sh3kbp1 (SH3-domain kinase binding protein 1)
- Shroom2 (shroom family member 2)
- Shroom3 (shroom family member 3)
- Tagln2 (transgelin 2)
- Tagln3 (transgelin 3)
- Tmod1 (tropomodulin 1)
- Tmod2 (tropomodulin 2)
- Tmod3 (tropomodulin 3)
- Tmod4 (tropomodulin 4)
- Tpm1 (tropomyosin 1, alpha)
- Tpm2 (tropomyosin 2, beta)
- Tpm3 (tropomyosin 3, gamma)
- Tpm4 (tropomyosin 4)
- Trpv3 (transient receptor potential cation channel, subfamily V, member 3)
- Xirp2 (xin actin-binding repeat containing 2)

Genes annotated directly: involved in, IEA; ISO (6):
Actn1, Aqp2, Gsn, Hcls1, Inppl1, Mad2l2

Genes annotated directly: involved in, ISO (4):
- Xirp1 (xin actin-binding repeat containing 1)
- Ptk2b (PTK2 protein tyrosine kinase 2 beta)
- Crhr2 (corticotropin releasing hormone receptor 2)
- Arf1 (ARF GTPase 1)

Genes annotated directly: involved in, IEA (15):
- Brk1 (BRICK1, SCAR/WAVE actin-nucleating complex subunit)
- Evl (Ena-vasodilator stimulated phosphoprotein)
- Fscn1 (fascin actin-bundling protein 1)
- Fscn2 (fascin actin-bundling protein 2)
- Fscn3 (fascin actin-bundling protein 3)
- Kptn (kaptin)
- Pacsin1 (protein kinase C and casein kinase substrate in neurons 1)
- Spire1 (spire type actin nucleation factor 1)
- Tmsb10 (thymosin beta 10)
- Tmsb15a (thymosin beta 15a)
- Tmsb15b1 (thymosin beta 15b1)
- Tmsb15b2 (thymosin beta 15b2)
- Tmsb4x (thymosin, beta 4, X chromosome)
- Was (Wiskott-Aldrich syndrome)
- Wasl (WASP like actin nucleation promoting factor)

Genes annotated directly: involved in, ISS; IEA; ISO (4):
- Dlg1 (discs large MAGUK scaffold protein 1)
- Cgnl1 (cingulin-like 1)
- Whamm (WAS protein homolog associated with actin, golgi membranes and microtubules)
- Emp2 (epithelial membrane protein 2)

Genes annotated directly: involved in, IBA; IEA; ISO (5):
Myo1b, Pof1b, Rac2, Rhof, Rnd1

Further genes annotated to more specific terms (130):
Clmp, Jmy, Arpc5l, Rock2, Aif1, Svil, Nrap, Actr2, Fhdc1, Zeb2, Arrb1, Magel2, Eln, Spire2, Arpc2, Gas2l3, Inf2, Ezr, Iqgap3, Bloc1s6, Pawr, Luzp1, Aif1l, Ghrl, Catip,
Carmil2, Tnfaip1, Gas7, Nebl, Tcap, Ttc17, Espn, Rhoa, Shroom1, Cul3, Myl9, Pdxp, Limd2, Gas2l1, Gas2, Fam171a1, Rflna, Vill, Gas2l2, Pls3, Diaph2, Washc1, Myh10, Myh9, Rflnb,
Washc3, Dnm2, Lcn10, Efhd2, Capg, Itgb5, Mical2, Twf2, Acta1, Add1, Fmn2, Swap70, Trim27, Ang, Flii, Twf1, Wipf3, Fmn1, Eps8, Cobl, Actn4, Mical1, Prox1, Actr3, Dmtn,
Add2, Baiap2l1, Msrb2, Src, Pdlim1, Vasp, Fam107a, Washc5, Mir129-2, Pls1, Arpc5, Arpc3, Zyx, Abl1, Tnnt2, Baiap2, Carmil1, Msrb1, Arpc4, Hsp90b1, Lima1, Gulp1, Arpc1b, Cald1, Eef1a1,
Shtn1, Spag6l, Dpysl3, Parva, Iqgap2, Ttn, Espnl, Dstn, Flna, Ghsr, Capzb, Baiap2l2, Lcp1, Wdr1, Cnp, Ilk, Vil1, Triobp, Spatc1l, Mical3, Arpc1a, Iqgap1, Sorbs1, Ush1c, Phactr1,
Scin, Micall2, Diaph1, Kctd13, Lims1

GO term: actin filament organization
A process that is carried out at the cellular level which results in the assembly, arrangement of constituent parts, or disassembly of cytoskeletal structures comprising actin filaments. Includes processes that control the spatial distribution of actin filaments, such as organizing filaments into meshworks, bundles, or other structures, as by cross-linking.
Identifier: GO:0007015
Synonyms: actin filament organisation
Parent terms: is a supramolecular fiber organization; part of actin cytoskeleton organization
Child terms with annotated genes: actin polymerization or depolymerization (54); skeletal muscle thin filament assembly (6); actin nucleation (28); actin filament network formation (17); actin crosslink formation (16); actin filament bundle organization (79); cardiac muscle thin filament assembly (2); actin filament branching (3); actomyosin contractile ring assembly actin filament organization (5)
